Human respiratory syncytial virus (strain RSB6614): curated Gene Ontology annotations
Source: UniProt-GOA
Evidence codes: ISS sequence or structural similarity

extracellular region (cellular component, GO:0005576)
- G (Major surface glycoprotein G): located in, ISS

host cell plasma membrane (cellular component, GO:0020002)
- G: located in, ISS

virion membrane (cellular component, GO:0055036)
- G: located in, ISS
